Organism: Homo sapiens
Source: Human Phenotype Ontology gene annotations

Genes with this phenotype in their diseases (8):
- ALX4 (ALX homeobox 4): Enlarged parietal foramina (ORPHA:60015, occasional)
- B9D1 (B9 domain containing 1): Meckel syndrome, type 9 (OMIM:614209, 1/1)
- CREBBP (CREB binding lysine acetyltransferase): Rubinstein-Taybi syndrome due to 16p13.3 microdeletion (ORPHA:353281, occasional); Rubinstein-Taybi syndrome due to CREBBP mutations (ORPHA:353277, occasional)
- EP300 (EP300 lysine acetyltransferase): Rubinstein-Taybi syndrome due to EP300 haploinsufficiency (ORPHA:353284, occasional)
- MSX2 (msh homeobox 2): Enlarged parietal foramina (ORPHA:60015, occasional)
- PIGN (phosphatidylinositol glycan anchor biosynthesis class N): Multiple congenital anomalies-hypotonia-seizures syndrome (ORPHA:280633, occasional)
- RFT1 (RFT1 glycolipid translocator homolog): RFT1-CDG (ORPHA:244310, occasional)
- ZEB2 (zinc finger E-box binding homeobox 2): Mowat-Wilson syndrome due to monosomy 2q22 (ORPHA:261537, occasional); Mowat-Wilson syndrome due to a ZEB2 point mutation (ORPHA:261552, occasional)

Further genes annotated to more specific terms (240):
ABAT, ABCC9, ACADVL, AFF3, AHDC1, ALDH18A1, ALDH7A1, ALG3, AMOTL1, AP1S2, APC2, ARID1A, ARID1B, ARID2, ARMC9, ASXL1, ATP6V0A2, ATP6V1A, ATP6V1B2, ATP6V1E1, B3GALNT2, B3GALT6, B4GALT1, B4GAT1, B9D2,
BANF1, BCOR, BLTP1, BORCS8, BRF1, BUB1, BUB1B, BUB3, C2CD3, CAMSAP1, CC2D2A, CCDC22, CDC42, CDH2, CDKN1C, CEP120, CEP290, CEP57, CHD7, CLP1, CNOT3, COG1, COG8, COL1A1, COL1A2,
COL4A1, CPLANE1, CPT2, CRPPA, CSF1R, CSPP1, CTU2, DAG1, DDX3X, DENND5A, DHCR7, DKK1, DOK7, DPF2, DPH1, DPH2, DPH5, DPYSL5, DYNC2H1, DYNC2I1, DYNC2I2, DYRK1A, EBF3, EBP, EDEM3,
EIF4A2, ERCC5, ESCO2, EVC, EVC2, EXOC3L2, EXOSC8, FAR1, FBXL4, FBXO28, FDXR, FGFR1, FGFR2, FKRP, FKTN, FLNA, FLNB, FLVCR2, FOXC1, FTO, GDF6, GeneID:105259599, GJB2, GJB6, GLDN,
GLI3, GPC3, GPC4, GTF3C3, GTPBP2, HRAS, HYLS1, IFT80, IGF2, IL6ST, INPP4A, KATNB1, KCNQ1, KCNQ1OT1, KDM2B, KIAA0586, KIF21A, KIF5A, KIF7, KRAS, LARGE1, MAB21L1, MAGEL2, MAN2B1, MAPKAPK5,
MBD5, MDGA2, MID1, MKS1, MRE11, MTM1, MUSK, MYF5, MYOD1, NAV3, NDUFC2, NEK8, NFU1, NOTCH2, NPHP3, NRAS, NSD1, NUP88, OFD1, OPHN1, PACS2, PDGFRB, PGAP2, PHGDH, PI4K2A,
PIEZO2, PIGU, PITX1, PLCH1, PLG, PLPBP, PMM2, PMPCA, POGZ, POLR1A, POLR2A, POLR3A, POMGNT1, POMGNT2, POMK, POMT1, POMT2, PPFIBP1, PPP1CB, PPP2R5C, PRX, PTBP1, PUF60, RAB18, RAC1,
RAPSN, RBMX, RCC1, RNF113A, RNU12, RNU4-2, RNU5B-1, RPGRIP1, RPGRIP1L, RPS6KC1, RXYLT1, SEMA3E, SH2B1, SH3PXD2B, SKOR2, SLC18A3, SLC31A1, SLC35A2, SLC5A6, SLF2, SMARCA4, SMARCB1, SMARCC2, SMARCD1, SMARCE1,
SMG9, SNORD118, SOX11, SOX3, SOX4, SRPK3, SUFU, TAF8, TBC1D24, TBC1D32, TBCK, TCTN1, TCTN2, TCTN3, TIMMDC1, TMEM107, TMEM138, TMEM216, TMEM231, TMEM237, TMEM67, TRIP13, TUBA1A, TUBB, TUBB2A,
TXNDC15, USP9X, VPS35L, VPS51, VRK1, VSX1, WASHC5, WDR35, WDR73, WDR81, YWHAZ, ZBTB20, ZIC1, ZIC4, ZSWIM6

Phenotype: Abnormal posterior cranial fossa morphology
An abnormality of the fossa cranii posterior (the posterior fossa), which is made up primarily of the occipital bone and which surrounds to the foramen magnum.
Identifier: HP:0000932
Synonyms: Abnormality of the posterior cranial fossa; Abnormality of the posterior fossa; Posterior fossa anomaly
Parent terms: is a Abnormal skull base morphology
Child terms with annotated genes: Enlarged posterior fossa (217); Basilar impression (5); Posterior fossa cyst (19); Abnormal clivus morphology (3); Basilar invagination (4); Blake's pouch cyst (1); Small posterior fossa (6)
